Axial Muscle Weakness
Homo sapiens, Harmonizome dataset DisGeNET Gene-Phenotype Associations

Reduced strength of the axial musculature (i.e., of the muscles of the head and neck, spine, and ribs). (Human Phenotype Ontology, HP_0003327)

Link: https://www.disgenet.org/browser/0/1/0/C1843697
Set type: phenotype
Association: gene-phenotype associations curated from genetic association studies
Measurement: genetic association by data aggregation from genome-wide association and other genetic association studies

Genes (24):
- ACTA1 (actin alpha 1, skeletal muscle)
- BICD2 (BICD cargo adaptor 2)
- BIN1 (bridging integrator 1)
- CFL2 (cofilin 2)
- COLQ (collagen like tail subunit of asymmetric acetylcholinesterase)
- CRYAB (crystallin alpha B)
- DES (desmin)
- FKRP (fukutin related protein)
- GMPPB (GDP-mannose pyrophosphorylase B)
- KLHL40 (kelch like family member 40)
- KLHL41 (kelch like family member 41)
- LAMB2 (laminin subunit beta 2)
- LARGE1 (LARGE xylosyl- and glucuronyltransferase 1)
- LMNA (lamin A/C)
- LMOD3 (leiomodin 3)
- MYH7 (myosin heavy chain 7)
- NEB (nebulin)
- POMT1 (protein O-mannosyltransferase 1)
- POMT2 (protein O-mannosyltransferase 2)
- RYR1 (ryanodine receptor 1)
- SELENON (selenoprotein N)
- SPEG (striated muscle enriched protein kinase)
- TPM2 (tropomyosin 2)
- TTN (titin)
